Transcription factor: POU3F1 (POU class 3 homeobox 1)
Species: Homo sapiens
Database: ChEA3, GTEx co-expression library
Content: the 300 genes whose expression follows the factor's most closely across GTEx samples

Co-expressed genes (300):
POU2F3 KCNK7 DEGS1 TNFRSF19 LGALS7 FOXN1 KRT1 DSG1 EFNA3 THEM5 KLC3 KRT10 DMKN TFAP2A WNT3 TINCR HS3ST6 BPIFC LINC01805 CLEC2A CDHR1 DSC1 PARD6G TMEM45A DSC3
RDH12 SERPINA12 ANKRD35 SPPL3 KLK5 KLK7 PLA2G4E PKP1 TRPV3 TUFT1 TLCD3A CD1A SERPINB7 LINC00640 GJB4 CD207 ACER1 IGFL3 AADACL2 KRT80 HR PLA2G4F COL17A1 PERP KRT14
ADGRF2P LY6G6C RNF227 GATA3 SACK1C MLANA WFDC5 HOXC13-AS CTNNBIP1 LINC02247 NKPD1 NIPAL4 DCT KREMEN2 LIPM WNT4 TYR POF1B CCL27 ALOXE3 SLC39A2 KRT77 PTPN13 APCDD1 GJB3
WNT7B GAL3ST4 DSP KRTDAP LINC00511 ZNF750 IL34 SERPINB5 DLX3 LINC01254 CLDN1 BCL11B SDR9C7 BICD2 DLX5 LRIT2 SACK1B JUP LGALSL LIPK CASP14 EXPH5 ABCA12 WNT16 CENPP
SBSN TP63 CDSN KLRF2 IGFL2 TFAP2C ALOX12B BLMH CYP4F22 ADGRF4 ELOVL4 LYPD5 EDDM13 EPHB6 LINC01550 CDX4 KRT2 UGT3A2 LRP4-AS1 IL20RB UNC93A CAPNS2 GAN SDR42E1 FLG
TRIM29 CALML5 ABHD12B ACAD9 SLC2A1 FGF22 TMEM254 KPLCE ACVR2A LORICRIN BNIPL PSAPL1 RAPGEFL1 KLF4 EPHX3 CYP27C1 ETV3 TET3 PNPLA1 CARD14 LYPD6B TGM5 DEGS2 RORA SPTLC3
PLA2G2F EPHB3 TMPRSS13 TRPM1 NECTIN4 VANGL2 PPP1R13L SACK1G KPRP PLA2G4E-AS1 SPTSSB IL36RN SYT8 IFFO2 IRF6 ZNF385A CXCL14 EEF2K GJB5 FGFR3 RARG RAB40C AHNAK2 ASPRV1 EFS
CARD18 SOX21 CWH43 PGLYRP3 GSDMA IL37 KLF5 MAF CAMSAP3 CERS3 NDFIP2 RNF39 ALDH3B2 EFNA4 OR5P3 RAB38 IL20RA INKA1 BCL11A PKP3 ATP6V1C2 TYRP1 SERPINB12 ITGB4 C2CD4D
LCE2B PGLYRP4 HOPX IDE NR1D1 RALBP1 SUFU SMAD5-AS1 BAIAP2 IL36B FAM110A XKRX FBXO27 SDC1 EGFR ZNF273 CYP2W1 GLTP NECTIN1 REEP4 LONRF1 RASSF10 NLRP10 SLC10A6 MLIP-IT1
IL36R COL7A1 CPA4 KRT73-AS1 LCE1C STARD5 KCTD11 RPS6KB2 SLC46A2 LAMB4 PLA2G3 FLG2 SP6 PUF60 ELL3 GPR87 SAPCD1 CLTB DAPL1 XCR1 LINC02570 ACVR1B CXADR C6orf15 HLA-DQB2
OR5P2 PLEKHN1 TMEM134 FBXW7 IPPK LINC00681 TOP6BL LCE1B LCE5A ANKK1 LTB4R2 TCHP ARHGEF19 LCE1A LINC01229 KRT23 LINC01343 MYCL LCE2C LYPD3 C3orf52 PPP1R14C HNRNPA1P33 RIN1 PGAP2
CHP2 IL38 ADCK2 OVOL1-AS1 LAMTOR4 NIPAL1 SELENOI GSDMC TREX2 CASZ1 LAD1 SIK1 LINC01527 TP53AIP1 LINC02067 FBXO28 VAV3 LCE4A SLC6A9 DNASE1L2 SLURP1 MFSD2A LCE6A CBLC CDC42BPG
